CACNB2 (Homo sapiens): relations recorded in curated interaction databases

CACNB2 interacts with AGR2 (BioGRID) [PMID 30575818]; CACNA1C (BIND/IntAct/DIP) [PMID 15141227, 18535142]; CACNB1 (IntAct/BioGRID) [PMID 28514442, 33961781]; CACNB3 (IntAct/BioGRID) [PMID 28514442, 33961781]; CTBP2 (IntAct/BioGRID) [PMID 32296183]; HEXIM2 (IntAct/BioGRID) [PMID 32296183]; HNRNPL (BioGRID) [PMID 28611215]; NEK4 (IntAct/BioGRID) [PMID 25798074]; PRKACA (HPRD) [PMID 10441130]; PRMT5 (IntAct/BioGRID) [PMID 32296183]; REM1 (HPRD) [PMID 14623965]; TMEM174 (IntAct/BioGRID) [PMID 32296183].
CACNB2 is in a complex with CACNA1C (IntAct) [PMID 14681455, 15111104, 16299511, 16382099].